Kinase: TAOK3 (TAO kinase 3)
Species: Homo sapiens
Database: KEA3, BioGRID 2021 library
Content: binding partners from BioGRID

Interacting proteins (21):
NR2C2, VIRMA, ACOX1, NRAS, ANXA6, ATF7, ERN1, ATM, GPX1, TRAF2, TRIM25, MANF, HSP90AA1, SMURF1, SEPTIN9, HRAS, LRRK2, DCPS, KRAS, CTR9, ATG16L1
